negative regulation of necroptotic process
Homo sapiens, miEAA, miRPathDB GO Biological process mature

microRNAs (1):
hsa-miR-34a-5p
